Organism: Homo sapiens
Source: Harmonizome dataset GeneRIF Biological Term Annotations
Set type: biological term
Association: gene-biological term associations from literature-supported statements describing functions of genes
Measurement: association by literature curation

Genes (10):
- PCBD1 (pterin-4 alpha-carbinolamine dehydratase 1)
- HLA-DQB1 (major histocompatibility complex, class II, DQ beta 1)
- LEP (leptin)
- WFS1 (wolframin ER transmembrane glycoprotein)
- PDE8B (phosphodiesterase 8B)
- CYB5R4 (cytochrome b5 reductase 4)
- IL6 (interleukin 6)
- TSHR (thyroid stimulating hormone receptor)
- CTLA4 (cytotoxic T-lymphocyte associated protein 4)
- MICA (MHC class I polypeptide-related sequence A)

Gene list: nonautoimmune
